GO term: mismatch repair complex
Species: Rattus norvegicus
Database: Gene Ontology annotations
Description: Any complex formed of proteins that act in mismatch repair.
Identifier: GO:0032300
Parent terms: is a protein-containing complex; part of intracellular anatomical structure
Child terms with annotated genes: MutSalpha complex (2); MutSbeta complex (2); MutLalpha complex (2); MutLbeta complex (2); MutLgamma complex (2)
Aspect: cellular component
Evidence codes: IBA biological aspect of ancestor; IEA electronic annotation; ISO sequence orthology

Genes annotated directly (4):
- Pms1 (PMS1 homolog 1, mismatch repair system component): part of, IEA; IBA
- Mlh1 (mutL homolog 1): part of, IEA
- Mlh3 (mutL homolog 3): part of, IEA; IBA; ISO
- Pms2 (PMS1 homolog 2, mismatch repair system component): part of, IEA

Further genes annotated to more specific terms (3):
Msh3, Msh2, Msh6
